Phenotype: disproportionate dwarf
Species: Mus musculus
Database: Mouse Genome Informatics, Mammalian Phenotype annotations of single-gene genotypes
Description: abnormally undersized with disproportionate body parts; usually with more significant shortening of the limbs in proportion to the trunk size
Identifier: MP:0002427
Synonyms: disproportionate dwarfism
Parent terms: is a decreased body size

Genes whose perturbation gives this phenotype (54):
- Acan (aggrecan): Acan<cmd>/Acan<+> PMID:9192671; Acan<cmd>/Acan<cmd>; Acan<cmd>/Acan<cmd> PMID:1952601; 1 more
- Adamtsl2 (ADAMTS-like 2): Adamtsl2<stb>/Adamtsl2<stb> PMID:5713631
- Bag3 (BCL2-associated athanogene 3): Bag3<Gt(OST16086)Lex>/Bag3<Gt(OST16086)Lex> PMID:16936253
- Bpnt2 (3'(2'), 5'-bisphosphate nucleotidase 2): Bpnt2<Gt(KST245)Byg>/Bpnt2<Gt(KST245)Byg> PMID:18539921
- cby (chubby): cby/cby PMID:3571949
- Chst11 (carbohydrate sulfotransferase 11): Chst11<Gt(PT-1)1Wran>/Chst11<Gt(PT-1)1Wran> PMID:16079159
- Col10a1 (collagen, type X, alpha 1): Col10a1<tm1.1Rpbh>/Col10a1<tm1.1Rpbh> PMID:19834559; Col10a1<tm2.1Rpbh>/Col10a1<+> PMID:30010889; Col10a1<tm2.1Rpbh>/Col10a1<tm2.1Rpbh> PMID:30010889
- Col2a1 (collagen, type II, alpha 1): Col2a1<Dmm>/Col2a1<Dmm> PMID:7276808; Col2a1<Dmm>/Col2a1<+> PMID:7276808; Col2a1<tm1Prc>/Col2a1<tm1Prc> PMID:11680679
- Comp (cartilage oligomeric matrix protein): Comp<tm1Mbri>/Comp<tm1Mbri> PMID:17588960; Comp<tm2.1Mbri>/Comp<tm2.1Mbri> PMID:22006726
- dde: dde/dde
- Ddr2 (discoidin domain receptor family, member 2): Ddr2<tm1Kln>/Ddr2<tm1Kln> PMID:11375938; Ddr2<slie>/Ddr2<slie> PMID:18483174
- Eed (embryonic ectoderm development): Eed<lusk>/Eed<lusk>
- Ercc2 (excision repair cross-complementing rodent repair deficiency, complementation group 2): Ercc2<tm2(ERCC2)Jhjh>/Ercc2<tm2(ERCC2)Jhjh> PMID:9651581
- Evc2 (EvC ciliary complex subunit 2): Evc2<tm1.1Mis>/Evc2<tm1.1Mis> PMID:26219237
- Fgfr3 (fibroblast growth factor receptor 3): Fgfr3<tm1Cxd>/Fgfr3<tm1Cxd> PMID:9887329; Fgfr3<tm2Wei>/Fgfr3<+> PMID:10200283; Fgfr3<tm1.1Iwa>/Fgfr3<+> PMID:11406607; 6 more
- Gdf5 (growth differentiation factor 5): Gdf5<bp>/Gdf5<bp>; Gdf5<bp-4J>/Gdf5<bp-4J>; Gdf5<Bp-5J>/Gdf5<+>
- Ggt1 (gamma-glutamyltransferase 1): Ggt1<tm1Zuk>/Ggt1<tm1Zuk> PMID:12810527; Ggt1<dwg>/Ggt1<dwg>
- Gh (growth hormone): Gh<Sma1>/Gh<Sma1> PMID:14726450; Gh<Sma1>/Gh<+> PMID:14726450
- Gnpat (glyceronephosphate O-acyltransferase): Gnpat<tm1Just>/Gnpat<tm1Just> PMID:12874108
- Gusb (glucuronidase, beta): Gusb<mps>/Gusb<mps>; Gusb<mps>/Gusb<mps> PMID:2495302
- Hapln1 (hyaluronan and proteoglycan link protein 1): Hapln1<tm1Nid>/Hapln1<tm1Nid> PMID:9988279
- hcp (hypochondrodysplasia): hcp/hcp
- Hhat (hedgehog acyltransferase): Hhat<tm1Ptch>/Hhat<tm1Ptch> PMID:15075292; Hhat<tm2Ptch>/Hhat<tm2Ptch> PMID:15075292
- Hspg2 (perlecan (heparan sulfate proteoglycan 2)): Hspg2<tm1Nid>/Hspg2<tm1Nid> PMID:10545953; Hspg2<tm1Ref>/Hspg2<tm1Ref> PMID:10579729
- Igf1 (insulin-like growth factor 1): Igf1<tm1Arge>/Igf1<tm1Arge> PMID:11567053
- Igf2bp1 (insulin-like growth factor 2 mRNA binding protein 1): Igf2bp1<Gt(OST33739)Lex>/Igf2bp1<Gt(OST33739)Lex> PMID:15121863
- Ihh (Indian hedgehog): Ihh<tm1Amc>/Ihh<tm1Amc> PMID:15075292
- Matn3 (matrilin 3): Matn3<tm1Mbri>/Matn3<tm1Mbri> PMID:17517694
- Meg3 (maternally expressed 3): Meg3<Gt(pGTi)216Gos>/Meg3<+> PMID:17014736
- Mia3 (MIA SH3 domain ER export factor 3): Mia3<tm1Lex>/Mia3<tm1Lex> PMID:21606205
- Mmp14 (matrix metallopeptidase 14 (membrane-inserted)): Mmp14<tm1Hbh>/Mmp14<tm1Hbh> PMID:10520996
- Ncoa3 (nuclear receptor coactivator 3): Ncoa3<tm1Jxu>/Ncoa3<tm1Jxu> PMID:10823921
- Nppc (natriuretic peptide type C): Nppc<lbab>/Nppc<lbab>; Nppc<tm1Yog>/Nppc<tm1Yog> PMID:11259675; Nppc<lbab>/Nppc<lbab> PMID:17439653
- Npr2 (natriuretic peptide receptor 2): Npr2<slw>/Npr2<slw> PMID:17728275; Npr2<cn>/Npr2<slw> PMID:17728275; Npr2<cn-3J>/Npr2<cn-3J>; 1 more
- P3h1 (prolyl 3-hydroxylase 1): P3h1<tm1Dgen>/P3h1<tm1Dgen> PMID:20363744
- Papss2 (3'-phosphoadenosine 5'-phosphosulfate synthase 2): Papss2<bm>/Papss2<bm> PMID:67117
- pc (phocomelic): pc/pc
- Pex7 (peroxisomal biogenesis factor 7): Pex7<tm1Rjaw>/Pex7<tm1Rjaw> PMID:12915479
- Phex (phosphate regulating endopeptidase homolog, X-linked): Phex<Pug>/Phex<Pug> PMID:17710565; Phex<Pug>/Y PMID:17710565
- Pkd1 (polycystin 1, transient receptor potential channel interacting): Pkd1<tm1Jzh>/Pkd1<tm1Jzh> PMID:11689485; Pkd1<tm2Jzh>/Pkd1<tm2Jzh> PMID:11689485
- Plcb1 (phospholipase C, beta 1): Plcb1<Tg(LGB)56Mbal>/Plcb1<Tg(LGB)56Mbal> PMID:15474310
- Poc1a (POC1 centriolar protein A): Poc1a<cha>/Poc1a<cha> PMID:15177549
- Prkg2 (protein kinase, cGMP-dependent, type II): Prkg2<tm1Pfe>/Prkg2<tm1Pfe> PMID:8953039
- Pthlh (parathyroid hormone-like peptide): Pthlh<tm1Hmk>/Pthlh<tm1Hmk> PMID:11994406
- Runx2 (runt related transcription factor 2): Runx2<tm1Kish>/Runx2<tm1Kish> PMID:9182763
- Slc6a3 (solute carrier family 6 (neurotransmitter transporter, dopamine), member 3): Slc6a3<tm1Mca>/Slc6a3<tm1Mca> PMID:9247269
- Smpd3 (sphingomyelin phosphodiesterase 3, neutral): Smpd3<tm1Wst>/Smpd3<tm1Wst> PMID:15764706
- Spred2 (sprouty-related EVH1 domain containing 2): Spred2<Gt(XB228)Byg>/Spred2<Gt(XB228)Byg> PMID:15946934
- tch (tich): tch/tch PMID:2040451
- Tg (thyroglobulin): Tg<cog>/Tg<cog>
- Tpo (thyroid peroxidase): Tpo<R479C>/Tpo<R479C> PMID:16762971
- Trps1 (transcriptional repressor GATA binding 1): Trps1<tm1Ymur>/Trps1<tm1Ymur> PMID:17997399
- Twsg1 (twisted gastrulation BMP signaling modulator 1): Twsg1<tm1Nosa>/Twsg1<tm1Nosa> PMID:12665593
- Xylt1 (xylosyltransferase 1): Xylt1<npo>/Xylt1<npo> PMID:24161523
